Organism: Homo sapiens
Source: ChEA3 tissue library, all tissues
Content: genes co-expressed with the factor in samples of this tissue

Co-expressed genes (300):
NDRG2 PHYHIP KCNJ9 LYNX1 FAIM2 TPPP PACSIN1 GABRD DLG4 NCDN CPLX2 ASPNAT DNM1 SLC12A5 GRIN1 SLC17A7 SNAP25 TUBB4A DNAJB2 CAMK2A LGI3 STX1B CADM3 SNCB SYN1
SPTBN4 SYN2 SLC8A2 MAPRE3 SYNGR1 CPLX1 THRA ATP2B2 KIF5A RP5-1187M17.10 BRSK1 HPCAL4 FBXL16 CAMK2B TMEM151B GAS7 ATP1A3 HCN2 MTURN CAMKK2 SCN1B CA11 CEND1 KCNC1 PPP2R2C
PRKAR1B PDZD4 SLC25A23 ADAM11 MAP1A KCNT1 NCS1 PPFIA4 KIAA0513 GABBR1 ABCA2 PLEKHB1 SLC6A17 VSNL1 CBLN3 PSD KNDC1 PNMA8B FAM163B SNPH SCAMP5 RPH3A IDS DIRAS2 CALM3
SCN4B IQSEC3 NRXN2 STXBP1 NXPH3 NGEF RAB3A MAPK8IP2 PAQR6 MTSS2 RAP1GAP SYP RIMS3 NDRG4 GPRC5B SEPTIN5 CLSTN3 GRIN2C KIF1A HAPLN4 ARHGEF25 BCL2L2 PTGDS KCNH3 EPB41L1
VAMP2 SLC6A7 CHN1 GNAO1 SEPTIN4 SLC22A17 PPP3R1 TOM1L2 KCNA2 AGAP2 SNAP91 SV2B MAPK8IP1 PKD1 KCNJ4 BSN RUNDC3A NAPB CNTNAP1 FAM131B KCTD2 CHRM1 LMTK3 KCNQ2 TLE5
RASGRF1 KCNC3 SCN2B TOLLIP DAB2IP NRGN SULT4A1 KCNS1 CASKIN1 PIP5K1C ADGRB2 AK5 HPCA CABP1 JPH3 CDH22 COBL CCK NPTXR GDI1 ATP1A2 ADORA1 CLIP3 NR1D1 DYNLL2
KLC2 MAP3K10 ATP2B3 CBX7 CAMTA2 RAB6B APLP1 DDN NPTX1 DIRAS1 SPRYD3 IGSF8 ZER1 UNC5A DNAJC6 B3GAT1 ITPK1 RAPGEF4 SLC1A2 AIFM3 IQSEC2 APBB1 GRM4 TMEM59L YWHAG
WBP2 FBXO2 OLFM1 PPFIA3 MBP SYNPO CALM1 PHF24 CRTC1 PRKCZ PITPNM3 CPNE6 SYNPR SHISA4 SYT1 FBXO41 PRRT1 DLGAP1 MAPK8IP3 PCDHGC5 ABR ST6GALNAC6 RBFOX1 CTIF CHD5
PALM SYT7 YWHAH KCNA1 PRRT2 PI4KA GABRA1 GALNT17 UNC13A STMN3 GABARAPL1 CARNS1 ATP1B2 AC255361.1 MCF2L ATN1 ACAP3 HDAC11 ARF3 MT-ND3 DOCK3 MT3 ANKRD24 KCNJ10 MAP4
CAMK2N1 ARHGEF4 LMTK1 SLC6A1 PLEKHM2 AGAP3 PIANP DGKZ PPP2R5B MINK1 TMEM151A NACC2 SPTAN1 ZNF358 CADM4 ABHD8 EEF1A2 DCTN1 NFIX SPOCK1 FAM168A ADGRL1 IQSEC1 STX1A PRNP
NEURL1 PDE2A SRCIN1 PTPA SV2A CD99L2 SH3GL2 ZBTB4 NYAP1 FXYD1 CALN1 PRR35 ABLIM2 GIT1 IL17D ARNT2 ZBTB47 ZCCHC24 CRY2 QDPR B4GAT1 RBFOX3 AHCYL1 ZNF365 CRACDL
SPTBN2 PREPL TMEM235 DLGAP3 MAP6D1 PRKCE RAB5B OGDHL CDK18 JPH4 BIN1 NFE2L1 C1orf115 SNTA1 ATP6V0A1 PRKACA SORT1 CLCN4 ACO2 DAAM2 THY1 SYT2 TSPAN7 MDGA1 ATP9A

Transcription factor: TEF (TEF transcription factor, PAR bZIP family member)
